Organism: Saccharomyces cerevisiae
Source: TFLink, small- and large-scale evidence

Targets (40):
ADE16, AGE1, API2, BMT6, BUD20, CSS1, CUE5, EFB1, EMG1, ETT1, FMP25, FSF1, HRI1, IRC16, MAD1, MRPL28, MUD1, NBL1, NRD1, RAD50, ROX3, RPL29, RPL32, RPP1B, RRT5,
RSM27, SBP1, SEC59, SNA2, SPO77, SSN8, SSP120, TFA2, TIP41, TY1A-ER1, TY1A-GR1, TY1B-ER1, TY1B-GR1, VMA13, YTM1

Transcription factor: SPT16 (chromatin-remodeling protein SPT16)
